Set: hsa-miR-103a
Species: Homo sapiens
Database: Harmonizome dataset TargetScan Predicted Nonconserved microRNA Targets
Link: http://www.targetscan.org/cgi-bin/targetscan/vert_70/targetscan.cgi?mirg=hsa-miR-103a
Set type: microRNA
Association: target gene-microRNA associations predicted using nonconserved miRNA seed sequences
Measurement: association by computational motif search

Genes (362):
SPG21 OTUD7B ADAM7 NEIL1 BHLHE40 LOC100130357 DCTN5 PAWR TCAF2 HSD17B13 SH3TC2 RHBDD1 ANKMY2 PTCHD3 SPATA31J1 HTATIP2 C5orf47 ATP13A4 CHD2 NUDCD2 TTC9 SKIC8 CDKN1C BST1 PRKAG3
FMC1 ZNF662 PTH2R ARHGAP18 RPL34 GLIS3 B3GALT4 GTPBP10 RIBC1 PGAM5 IFIT1B CKMT1A CKMT1B ALDH8A1 SLC23A1 DCAF12L2 RNF13 SYNJ1 CCDC198 TNFSF10 RFC5 KIF2B ODF2 PATE2 CCDC50
ALG9 SEPTIN8 BTN1A1 HAUS5 MICB S1PR3 RNASEL C8orf34 PIK3AP1 GFOD1 GPR183 CHAD CRYBG1 COL4A3 COL4A4 TMEM71 SRGAP2 PSMD3 FBN1 IL16 ALG2 ZNF592 KRT78 TMEM135 MIF4GD
DHX33 CNIH3 GALR1 LINC02915 PTPRC PANX3 PRSS12 ZHX1 SERF2 CAV3 KCTD7 ADGRL3 ZNF880 MCM7 PNPLA2 SERPINB5 CYTH4 VDAC2 DVL1 LCN15 TMPRSS13 ZNF382 ANGPTL8 CASP3 NUS1
ZNF90 ZNF780A HERC4 ABCB5 AKAP5 SLC6A5 TRIM10 USP28 GCC2 UBR4 LONRF1 TARBP2 HMGCS2 RAB22A SRSF3 MYBL1 ZNF680 SH2D4B CAPN12 CCL13 DRD1 TECPR2 ZNF526 TMEM138 MCHR2
YRDC AP1S2 GNA15 C15orf40 PRPS2 HSD17B12 FNDC4 LFNG RNLS MED20 AADACL3 MYH11 SLAMF1 SOCS4 TMC7 GOSR2 TRIP11 LRRC75A PTPRD BNIP3 PLAGL1 APOBEC3D GLS ASB10 SAMD13
IARS1 CERS3 MYEOV SMIM3 GNAT1 WDR36 NDUFC2 LRRC61 SLC38A9 FBXO34 MOB2 TNF JPH2 WNK3 DSC3 ADNP ARF6 RGPD4 RGPD5 IL10RB PHF20L1 HORMAD2 RGPD8 TK2 POU4F2
SLC15A4 ZNF624 DGKD PDK3 RNMT ABCA5 SAV1 CREB3 ZNF223 FCGR2B RGPD6 APOBEC3C CLCN3 PDCD11 ZNF778 KIAA0408 KANK4 RDH11 NMD3 MCFD2 MC2R MTCL3 TRIM14 OTOGL MRPS16
LRIF1 TRIM59 RAD51D CCDC83 TUBGCP3 NAALADL2 EXT2 SMC5 NHLRC2 BMX CFAP92 LINC02898 CNPY1 DAPP1 SDHAF4 GLUD2 MITF AMTN IL15 ITGBL1 PLD2 SAYSD1 KAT7 IGSF23 TBCEL
RPS6KA6 SGO1 STAG3L4 GCC1 CYB5D1 ARL11 GRAMD2A LY9 CREB3L3 CRYBG2 AGPAT3 ABHD12 EIF5 PGRMC2 CA2 CWC15 PSMC2 ZNF606 SAG ZNF839 NPY2R TIMCC SPATA13 PCDHA9 TLR4
SNAP47 LRRK2 KCNG3 STARD7 SEL1L3 RAPGEF6 CCNG2 INSL5 PILRB SPDYE3 IL1RAP GATC CCT5 COX15 STEAP1B SCN8A GNAO1 SPON2 DAZL NPR3 TPRG1 MTNAP1 TRAPPC1 TAF5 KCNK10
LINC02908 PATJ SLC30A8 ITPRIP ZNFX1 MIOS PTPN4 EPHA7 TMEM33 IPO7 SLC66A3 YARS2 LOC100130451 TMEM63A PLD1 ACSBG2 PCSK6 SDR42E1 SLC2A14 GLT1D1 BCAP29 ITM2C ESPN DEF8 ZNF326
ZNF589 ZNF623 ZNF548 DPH6 CRHR2 ACOX1 RGMB SACM1L DTHD1 HOXD13 CEP162 GCNT3 TRPM8 GSTCD BCLAF1 SCN1A ANO3 DIP2C FAM216B SLC3A1 LATS1 TSEN2 DNAJB4 RPP30 RAB40AL
POU2AF2 GATAD2A GLYATL3 IL36B ST6GAL1 PTEN CT55 PIGB DNAJC12 PPIL4 SIRT5 C1QL3 SUFU DYNLT3 XDH TSPYL5 IP6K3 SEMA6D ZNF286A AKIRIN2 POLD3 ACER3 CDHR1 ATF6 PLEKHA1
TM4SF1 C2orf42 CCDC32 CNN3 ZSCAN31 PATE4 ZNF705A DUSP28 ZBED2 CARINH TTYH2 IL18BP
